IKZF1 (IKAROS family zinc finger 1) (part 7 of 8)
Homo sapiens, GTRD 20.06

Method: at least one ChIP-seq meta-cluster of the factor in the promoter, -1000 to +100 bp from the transcription start site

Bound genes, continued:
PPT2-EGFL8, PPTC7, PPWD1, PQBP1, PRAC2, PRADC1, PRAF2, PRAG1, PRAME, PRAME-AS, PRAMENP, PRANCR, PRC1, PRCC, PRCD, PRCP, PRDM1, PRDM10, PRDM10-DT, PRDM11, PRDM15, PRDM2, PRDM4, PRDM5, PRDM8,
PRDX1, PRDX2, PRDX3, PRDX5, PRDX6, PREB, PRECSIT, PRELID1, PRELID2, PRELID3A, PRELID3B, PRELID3BP5, PREP, PREPL, PREX1, PRF1, PRG2, PRG3, PRH1, PRH1-PRR4, PRICKLE1, PRICKLE2, PRICKLE3, PRICKLE4, PRIM1,
PRIM2, PRIMPOL, PRKAA1, PRKAB1, PRKAB1-AS1, PRKAB2, PRKACA, PRKAG1, PRKAG2, PRKAR1A, PRKAR1B, PRKAR1B-AS1, PRKAR2A, PRKAR2A-AS1, PRKAR2B, PRKCA, PRKCB, PRKCD, PRKCE, PRKCG, PRKCH, PRKCI, PRKCQ, PRKCQ-AS1, PRKCSH,
PRKCZ, PRKD1, PRKD2, PRKD3, PRKDC, PRKG1, PRKG1-AS1, PRKG2, PRKN, PRKRA, PRKRIP1, PRLH, PRLR, PRMT1, PRMT2, PRMT2IP, PRMT3, PRMT5, PRMT5-DT, PRMT6, PRMT7, PRMT9, PRNP, PRO1804, PROB1,
PROC, PROCA1, PROCR, PROM1, PROP1, PRORP, PRORSD1P, PROS1, PROSER1, PROSER2, PROSER2-AS1, PROSER3, PROX1, PROX1-AS1, PROZ, PRP4K, PRPF18, PRPF19, PRPF3, PRPF31, PRPF38A, PRPF38B, PRPF39, PRPF39-DT, PRPF4,
PRPF40A, PRPF40B, PRPF6, PRPF8, PRPS1, PRPS2, PRPSAP1, PRPSAP2, PRR11, PRR12, PRR13, PRR14, PRR15, PRR15L, PRR16, PRR19, PRR25, PRR29, PRR3, PRR4, PRR5, PRR5L, PRR7, PRR9, PRRC1,
PRRC2A, PRRC2B, PRRC2C, PRRG2, PRRG4, PRRT1, PRRT2, PRRT3, PRRT4, PRSS1, PRSS12, PRSS16, PRSS2, PRSS21, PRSS22, PRSS23, PRSS27, PRSS3, PRSS35, PRSS3P1, PRSS47P, PRSS51, PRSS55, PRSS8, PRTFDC1,
PRTG, PRTN3, PRUNE1, PRUNE2, PRX, PRXL2B, PRXL2C, PSAP, PSAPL1, PSAT1, PSCA, PSD, PSD2-AS1, PSD3, PSD4, PSEN1, PSEN2, PSENEN, PSIP1, PSKH1, PSMA1, PSMA2, PSMA2P3, PSMA3, PSMA3-AS1,
PSMA4, PSMA5, PSMA6, PSMB1, PSMB10, PSMB2, PSMB3, PSMB4, PSMB5, PSMB6, PSMB7, PSMB8, PSMB8-AS1, PSMB9, PSMC1, PSMC2, PSMC3, PSMC3IP, PSMC3P1, PSMC4, PSMC5, PSMC6, PSMD1, PSMD10, PSMD11,
PSMD12, PSMD12P1, PSMD13, PSMD14, PSMD14-DT, PSMD2, PSMD3, PSMD4, PSMD5, PSMD6, PSMD7, PSMD7-DT, PSMD8P1, PSMD9, PSME1, PSME2, PSME3, PSME3IP1, PSME4, PSMF1, PSMG1, PSMG2, PSMG3, PSMG3-AS1, PSMG4,
PSORS1C1, PSORS1C2, PSPC1, PSPH, PSRC1, PSTK, PSTPIP1, PSTPIP2, PTAFR, PTAR1, PTBP1, PTBP2, PTBP3, PTCD1, PTCD2, PTCD3, PTCH1, PTCH2, PTCRA, PTDSS1, PTDSS2, PTEN, PTER, PTGDR2, PTGDS,
PTGER2, PTGER4, PTGES, PTGES2, PTGES2-DT, PTGES3, PTGES3L, PTGES3L-AARSD1, PTGFRN, PTGIR, PTGIS, PTGR1, PTGR2, PTGR3, PTGS1, PTGS2, PTH1R, PTH2, PTHLH, PTK2, PTK2B, PTK6, PTK7, PTMA, PTMS,
PTOV1, PTOV1-AS1, PTP4A1, PTP4A2, PTPA, PTPDC1, PTPN1, PTPN11, PTPN12, PTPN13, PTPN14, PTPN18, PTPN2, PTPN21, PTPN23, PTPN23-DT, PTPN4, PTPN6, PTPN7, PTPN9, PTPRA, PTPRB, PTPRC, PTPRD, PTPRD-AS1,
PTPRE, PTPRF, PTPRG, PTPRG-AS1, PTPRH, PTPRJ, PTPRK, PTPRN2, PTPRO, PTPRS, PTPRU, PTRH1, PTRH2, PTRHD1, PTS, PTTG1, PTTG1IP, PUDP, PUM1, PUM2, PUM3, PURA, PURB, PURG, PURPL,
PUS1, PUS10, PUS3, PUS7, PUS7L, PVALEF, PVR, PVRIG, PVT1, PWP1, PWWP2A, PWWP3A, PXDC1, PXK, PXMP2, PXMP4, PXN, PXN-AS1, PXT1, PXYLP1, PYCARD, PYCARD-AS1, PYCR1, PYCR2, PYCR3,
PYDC1, PYGB, PYGL, PYGM, PYGO2, PYM1, PYROXD1, PYROXD2, PYURF, PYY, QARS1, QDPR, QKI, QNG1, QPCT, QPCTL, QPRT, QRICH1, QRSL1, QSER1, QSOX1, QSOX2, QTGAL, QTMAN, QTRT1,
QTRT2, R3HCC1, R3HCC1L, R3HDM1, R3HDM2, R3HDM2-DT, R3HDM4, R3HDML-AS1, RAB10, RAB11A, RAB11B, RAB11B-AS1, RAB11FIP1, RAB11FIP3, RAB11FIP4, RAB11FIP5, RAB12, RAB13, RAB14, RAB15, RAB17, RAB17-DT, RAB18, RAB19, RAB1A,
RAB20, RAB21, RAB22A, RAB23, RAB24, RAB26, RAB27A, RAB27B, RAB28, RAB29, RAB2A, RAB2B, RAB30, RAB30-DT, RAB31, RAB33A, RAB33B, RAB33B-AS1, RAB35, RAB35-AS1, RAB37, RAB39A, RAB3A, RAB3C, RAB3D,
RAB3IL1, RAB3IP, RAB3IP-DT, RAB40B, RAB40C, RAB43, RAB44, RAB4A-AS1, RAB4B, RAB5A, RAB5B, RAB5C, RAB5IF, RAB6A, RAB6B, RAB6D, RAB7A, RAB7B, RAB8A, RAB8B, RAB9A, RABAC1, RABEP1, RABEP2, RABEPK,
RABGAP1L, RABGAP1L-AS1, RABGAP1L-DT, RABGEF1, RABGGTA, RABGGTB, RABIF, RABL2A, RABL3, RAC1, RAC2, RAC3, RACGAP1, RACK1, RAD1, RAD17, RAD18, RAD21, RAD21-AS1, RAD23A, RAD23B, RAD50, RAD51, RAD51-AS1, RAD51AP1,
RAD51B, RAD51C, RAD51D, RAD52, RAD54B, RAD54L, RAD9A, RAD9B, RADIL, RADX, RAE1, RAET1E, RAET1E-AS1, RAET1K, RAF1, RAG1, RAG2, RAI1, RAI14, RALA, RALB, RALBP1, RALGAPA1, RALGAPB, RALGDS,
RALGPS1, RALY, RAMAC, RAMP1, RAMP2, RAN, RANBP10, RANBP2, RANBP3, RANBP3-DT, RANBP3L, RANBP6, RANBP9, RANGAP1, RANGRF, RAP1A, RAP1B, RAP1GAP, RAP1GAP2, RAP1GDS1, RAP2A, RAP2B, RAP2C, RAP2C-AS1, RAPGEF1,
RAPGEF2, RAPGEF3, RAPGEF4, RAPGEF5, RAPGEF6, RAPGEFL1, RAPH1, RARA, RARA-AS1, RARG, RARS1, RARS2, RASA1, RASA2, RASA2-IT1, RASA3, RASAL1, RASAL2, RASAL2-AS1, RASAL3, RASD1, RASD2, RASGEF1A, RASGEF1B, RASGRF1,
RASGRP1, RASGRP2, RASGRP3, RASGRP4, RASIP1, RASL10B, RASL11A, RASL12, RASSF1, RASSF1-AS1, RASSF10, RASSF2, RASSF3, RASSF3-AS1, RASSF4, RASSF5, RASSF7, RAVER1, RAVER2, RB1, RB1-DT, RB1CC1, RBAK, RBAK-RBAKDN, RBBP4,
RBBP5, RBBP6, RBBP7, RBBP8, RBBP9, RBCK1, RBFOX2, RBFOX3, RBIS, RBKS, RBL1, RBL2, RBM10, RBM11, RBM12B, RBM12B-AS1, RBM12B-DT, RBM14, RBM14-RBM4, RBM17, RBM19, RBM20, RBM22, RBM23, RBM25,
RBM26, RBM26-AS1, RBM27, RBM27-POU4F3, RBM28, RBM3, RBM33, RBM33-DT, RBM34, RBM38, RBM39, RBM4, RBM42, RBM43, RBM45, RBM47, RBM48, RBM4B, RBM5, RBM6, RBM7, RBM8A, RBMS1, RBMS2, RBMS3,
RBMS3-AS3, RBMX2, RBMXL1, RBP2, RBP5, RBPJ, RBPJL, RBPMS, RBX1, RC3H1, RC3H1-DT, RC3H2, RCAN1, RCAN3, RCBTB1, RCBTB2, RCC1, RCC1L, RCC2, RCCD1, RCHY1, RCL1, RCN1, RCOR1, RCOR2,
RCOR3, RCSD1, RCVRN, RDH10, RDH10-AS1, RDH11, RDH12, RDH13, RDH14, RDM1, RDM1P5, RDUR, RDX, REC8, RECQL, RECQL4, RECQL5, REEP2, REEP3, REEP4, REEP5, REL, REL-DT, RELA, RELB,
RELCH, RELL1, RELL2, RELN, RELT, REN, RENBP, REPIN1, REPIN1-AS1, REPS1, REPS2, RER1, RERE, RERG, RERGL, RESF1, REST, RETNLB, RETREG1, RETREG2, RETREG3, RETSAT, REV1, REV3L, REX1BD,
REXO2, REXO4, REXO5, RF02164, RFC1, RFC2, RFC3, RFC4, RFC5, RFESD, RFFL, RFK, RFNG, RFTN1, RFWD3, RFX1, RFX2, RFX2-AS1, RFX3, RFX5, RFX5-AS1, RFX7, RFX8, RFXANK, RGCC,
RGL1, RGL2, RGL4, RGMA, RGMB, RGMB-AS1, RGP1, RGPD8, RGS1, RGS10, RGS11, RGS12, RGS14, RGS16, RGS19, RGS20, RGS22, RGS3, RGS4, RGS5, RGS6, RGS8, RGS9, RGS9BP, RGSL1,
RHAG, RHBDD1, RHBDD2, RHBDD3, RHBDF1, RHBDF2, RHBDL1, RHBDL3, RHBG, RHCE, RHD, RHEB, RHEBL1, RHEX, RHNO1, RHOA, RHOBTB1, RHOBTB2, RHOBTB2-AS1, RHOBTB3, RHOC, RHOD, RHOF, RHOG, RHOH,
RHOJ, RHOQ, RHOQ-AS1, RHOT1, RHOT2, RHOV, RHOXF1-AS1, RHPN1, RHPN1-AS1, RHPN2, RIBC1, RIBC2, RIC1, RIC3, RIC3-DT, RIC8A, RIC8B, RICTOR, RIDA, RIF1, RIGI, RIIAD1, RILP, RILPL1, RILPL2,
RIMBP3, RIMKLB, RIMOC1, RIMS2, RIMS3, RIN1, RIN2, RIN3, RING1, RINL, RINT1, RIOK1, RIOK2, RIOK3, RIOX1, RIOX2, RIPK1, RIPK2, RIPK3, RIPOR1, RIPOR2, RIPOR3, RIPOR3-AS1, RIT1, RLBP1,
RLF, RLIM, RMC1, RMDN1, RMDN2, RMDN3, RMI1, RMI2, RMND1, RMND5A, RMND5B, RMP24, RMP64, RMRP, RN7SK, RN7SKP110, RN7SKP114, RN7SKP123, RN7SKP126, RN7SKP127, RN7SKP13, RN7SKP132, RN7SKP134, RN7SKP168, RN7SKP175,
RN7SKP179, RN7SKP192, RN7SKP209, RN7SKP235, RN7SKP241, RN7SKP248, RN7SKP259, RN7SKP276, RN7SKP29, RN7SKP44, RN7SKP9, RN7SKP92, RN7SL1, RN7SL116P, RN7SL121P, RN7SL132P, RN7SL146P, RN7SL160P, RN7SL172P, RN7SL185P, RN7SL2, RN7SL237P, RN7SL254P, RN7SL263P, RN7SL275P,
RN7SL284P, RN7SL297P, RN7SL3, RN7SL30P, RN7SL326P, RN7SL328P, RN7SL337P, RN7SL346P, RN7SL363P, RN7SL36P, RN7SL371P, RN7SL380P, RN7SL38P, RN7SL391P, RN7SL411P, RN7SL413P, RN7SL417P, RN7SL418P, RN7SL444P, RN7SL451P, RN7SL45P, RN7SL469P, RN7SL473P, RN7SL498P, RN7SL521P,
RN7SL525P, RN7SL535P, RN7SL541P, RN7SL592P, RN7SL600P, RN7SL623P, RN7SL628P, RN7SL635P, RN7SL672P, RN7SL673P, RN7SL688P, RN7SL68P, RN7SL692P, RN7SL697P, RN7SL705P, RN7SL717P, RN7SL736P, RN7SL738P, RN7SL73P, RN7SL752P, RN7SL784P, RN7SL82P, RN7SL832P, RN7SL836P, RNA5S12,
RNA5S17, RNA5SP113, RNA5SP124, RNA5SP131, RNA5SP139, RNA5SP144, RNA5SP146, RNA5SP152, RNA5SP18, RNA5SP190, RNA5SP204, RNA5SP21, RNA5SP237, RNA5SP283, RNA5SP304, RNA5SP319, RNA5SP321, RNA5SP324, RNA5SP331, RNA5SP333, RNA5SP350, RNA5SP357, RNA5SP371, RNA5SP418, RNA5SP429,
RNA5SP44, RNA5SP45, RNA5SP478, RNA5SP481, RNA5SP486, RNA5SP492, RNA5SP493, RNA5SP527, RNA5SP528, RNA5SP60, RNA5SP82, RNA5SP89, RNASE1, RNASE11, RNASE12, RNASE4, RNASE6, RNASEH1, RNASEH1-DT, RNASEH2A, RNASEH2B, RNASEH2C, RNASEK, RNASEK-C17orf49, RNASEL,
RNASET2, RND1, RND2, RND3, RNF10, RNF103, RNF103-CHMP3, RNF11, RNF111, RNF113A, RNF114, RNF115, RNF121, RNF122, RNF123, RNF125, RNF126, RNF13, RNF130, RNF135, RNF138, RNF139, RNF139-DT, RNF14, RNF144A,
RNF144B, RNF145, RNF146, RNF149, RNF150, RNF152, RNF157, RNF166, RNF167, RNF168, RNF169, RNF170, RNF180, RNF181, RNF182, RNF183, RNF185, RNF186, RNF19A, RNF19B, RNF20, RNF207, RNF212, RNF212B, RNF213,
RNF213-AS1, RNF214, RNF215, RNF216, RNF216P1, RNF217, RNF220, RNF224, RNF225, RNF227, RNF24, RNF25, RNF26, RNF31, RNF32, RNF32-DT, RNF34, RNF38, RNF39, RNF4, RNF40, RNF41, RNF43, RNF44, RNF5,
RNF6, RNF8, RNFT1, RNFT1-DT, RNFT2, RNGTT, RNH1, RNLS, RNMT, RNPC3, RNPC3-DT, RNPEP, RNPEPL1, RNPS1, RNU1-1, RNU1-19P, RNU1-2, RNU1-36P, RNU1-38P, RNU1-52P, RNU1-62P, RNU1-6P, RNU1-74P, RNU1-77P, RNU1-88P,
RNU12, RNU2-10P, RNU2-17P, RNU2-2, RNU2-25P, RNU2-34P, RNU2-37P, RNU2-52P, RNU2-60P, RNU2-6P, RNU4-1, RNU4-13P, RNU4-18P, RNU4-2, RNU4-25P, RNU4-26P, RNU4-28P, RNU4-38P, RNU4-39P, RNU4-41P, RNU4-62P, RNU4-70P, RNU4-75P, RNU4-83P, RNU4-92P,
RNU4-9P, RNU4ATAC, RNU4ATAC16P, RNU5A-1, RNU5A-8P, RNU5B-1, RNU5B-4P, RNU5D-1, RNU5E-1, RNU5E-4P, RNU5E-6P, RNU5F-7P, RNU5F-8P, RNU6-1, RNU6-1046P, RNU6-1055P, RNU6-1057P, RNU6-1073P, RNU6-107P, RNU6-1110P, RNU6-1114P, RNU6-112P, RNU6-1149P, RNU6-1158P, RNU6-1160P,
RNU6-116P, RNU6-1177P, RNU6-117P, RNU6-1208P, RNU6-1209P, RNU6-1211P, RNU6-1227P, RNU6-122P, RNU6-1231P, RNU6-1233P, RNU6-1248P, RNU6-1262P, RNU6-1276P, RNU6-1283P, RNU6-1299P, RNU6-1300P, RNU6-1318P, RNU6-1320P, RNU6-1324P, RNU6-135P, RNU6-140P, RNU6-163P, RNU6-169P, RNU6-218P, RNU6-225P,
RNU6-230P, RNU6-244P, RNU6-24P, RNU6-266P, RNU6-271P, RNU6-288P, RNU6-29P, RNU6-323P, RNU6-351P, RNU6-354P, RNU6-35P, RNU6-369P, RNU6-370P, RNU6-394P, RNU6-403P, RNU6-418P, RNU6-430P, RNU6-433P, RNU6-470P, RNU6-481P, RNU6-494P, RNU6-501P, RNU6-502P, RNU6-535P, RNU6-553P,
RNU6-556P, RNU6-558P, RNU6-559P, RNU6-560P, RNU6-563P, RNU6-565P, RNU6-566P, RNU6-584P, RNU6-610P, RNU6-611P, RNU6-617P, RNU6-653P, RNU6-678P, RNU6-696P, RNU6-7, RNU6-707P, RNU6-710P, RNU6-715P, RNU6-724P, RNU6-726P, RNU6-735P, RNU6-742P, RNU6-746P, RNU6-784P, RNU6-792P,
RNU6-793P, RNU6-797P, RNU6-8, RNU6-800P, RNU6-810P, RNU6-873P, RNU6-9, RNU6-914P, RNU6-927P, RNU6-92P, RNU6-947P, RNU6-951P, RNU6-952P, RNU6-97P, RNU6-992P, RNU6-993P, RNU6ATAC, RNU6ATAC11P, RNU6ATAC32P, RNU6ATAC39P, RNU6ATAC7P, RNU7-103P, RNU7-124P, RNU7-128P, RNU7-164P,
RNU7-169P, RNU7-181P, RNU7-194P, RNU7-196P, RNU7-197P, RNU7-23P, RNU7-26P, RNU7-27P, RNU7-42P, RNU7-54P, RNU7-55P, RNU7-60P, RNU7-70P, RNU7-73P, RNU7-7P, RNVU1-14, RNVU1-15, RNVU1-21, RNVU1-22, RNVU1-26, RNVU1-27, RNVU1-28, RNVU1-2A, RNVU1-3, RNVU1-32,
RNVU1-4, RNVU1-6, RNY1, RNY1P10, RNY1P9, RNY3, RNY3P11, RNY4, RO60, ROBO1, ROBO2, ROBO3, ROBO4, ROCK1, ROCK1P1, ROCK2, ROGDI, ROM1, ROPN1L, ROR1, ROR2, RORA, RORA-AS1, RORB, RP2,
RP9, RP9P, RPA1, RPA2, RPA3, RPAIN, RPAP1, RPAP2, RPAP3, RPF1, RPF2, RPGR, RPGRIP1, RPGRIP1L, RPH3A, RPH3AL, RPH3AL-AS1, RPIA, RPL10, RPL10A, RPL10L, RPL10P13, RPL10P15, RPL11, RPL12,
RPL12P12, RPL13, RPL13A, RPL13AP11, RPL13P5, RPL15, RPL17, RPL17-C18orf32, RPL17P15, RPL17P41, RPL17P43, RPL17P8, RPL18, RPL18A, RPL18AP5, RPL18P13, RPL18P4, RPL19P14, RPL21, RPL21P12, RPL21P122, RPL21P14, RPL21P2, RPL21P28, RPL21P36,
RPL21P92, RPL21P96, RPL22, RPL22L1, RPL22P19, RPL23, RPL23A, RPL23AP11, RPL23AP5, RPL23AP6, RPL23AP65, RPL23AP7, RPL23AP79, RPL23AP94, RPL24, RPL24P6, RPL26, RPL26L1, RPL26L1-AS1, RPL26P35, RPL26P4, RPL26P5, RPL27, RPL27A, RPL27P1,
RPL28, RPL29, RPL3, RPL30, RPL30P12, RPL31, RPL31P15, RPL31P21, RPL31P28, RPL31P43, RPL31P46, RPL31P63, RPL32, RPL32P3, RPL34, RPL34-DT, RPL34P6, RPL34P8, RPL35, RPL35A, RPL35AP, RPL35AP17, RPL35P10, RPL36, RPL36A,
RPL36A-HNRNPH2, RPL36AL, RPL36AP14, RPL36P10, RPL36P12, RPL36P7, RPL37, RPL37A, RPL37A-DT, RPL37P19, RPL37P25, RPL38, RPL39, RPL39L, RPL4, RPL41, RPL4P1, RPL5, RPL6, RPL6P3, RPL7, RPL7A, RPL7AP12, RPL7AP32, RPL7AP5,
RPL7AP60, RPL7AP74, RPL7AP82, RPL7AP83, RPL7L1, RPL7P17, RPL7P23, RPL7P25, RPL7P3, RPL7P50, RPL7P52, RPL7P57, RPL8, RPL9, RPL9P24, RPLP0, RPLP0P10, RPLP0P12, RPLP0P2, RPLP1, RPLP2, RPLP2P4, RPN1, RPN2, RPP14,
RPP25L, RPP30, RPP38, RPP38-DT, RPP40, RPPH1, RPRD1A, RPRD1B, RPRD2, RPRM, RPS10, RPS10-NUDT3, RPS10P1, RPS10P2, RPS10P6, RPS11, RPS12, RPS13, RPS14, RPS14P1, RPS15, RPS15A, RPS15AP1, RPS15AP23, RPS15AP29,
RPS15AP30, RPS15AP31, RPS15AP32, RPS16, RPS16P6, RPS17, RPS17P6, RPS18, RPS18P14, RPS18P3, RPS19, RPS19BP1, RPS2, RPS20, RPS20P28, RPS20P29, RPS20P6, RPS21, RPS21-DT, RPS23, RPS24, RPS25P7, RPS26, RPS26P21, RPS26P59,
RPS26P9, RPS27, RPS27A, RPS27AP19, RPS27AP4, RPS27L, RPS27P30, RPS28, RPS29, RPS2P36, RPS2P37, RPS2P46, RPS2P6, RPS3, RPS3A, RPS3AP18, RPS3AP32, RPS3P3, RPS3P4, RPS3P5, RPS4X, RPS4XP16, RPS5, RPS5P5, RPS6,
RPS6KA1, RPS6KA2, RPS6KA3, RPS6KA4, RPS6KA5, RPS6KB1, RPS6KB2, RPS6KC1, RPS6KL1, RPS6P17, RPS6P8, RPS7, RPS8, RPS9, RPSA, RPSAP1, RPSAP12, RPSAP17, RPSAP2, RPSAP31, RPSAP39, RPSAP65, RPSAP74, RPTOR, RPUSD1,
RPUSD3, RPUSD4, RRAD, RRAGA, RRAGB, RRAGC, RRAGC-DT, RRAGD, RRAS, RRAS2, RRBP1, RREB1, RRM1, RRM2, RRM2B, RRN3, RRN3P1, RRN3P3, RRP1, RRP12, RRP15, RRP1B, RRP36, RRP7A, RRP8,
RRP9, RRS1, RRS1-DT, RSAD1, RSAD2, RSBN1, RSBN1L, RSF1, RSL1D1, RSL24D1, RSPH1, RSPH1-DT, RSPH14, RSPH3, RSPH4A, RSPO2, RSPRY1, RSRC1, RSRC2, RSRP1, RSU1, RTBDN, RTBDN-AS1, RTCA, RTCB,
RTEL1, RTEL1-TNFRSF6B, RTF1, RTF2, RTKN, RTKN2, RTL1, RTL10, RTL3, RTL9, RTN1, RTN2, RTN3, RTN4, RTN4IP1, RTN4R, RTN4RL1, RTN4RL1-AS1, RTN4RL2, RTP3, RTP4, RTRAF, RTTN, RUBCN, RUBCNL,
RUFY1, RUFY1-AS1, RUFY3, RUFY4, RUMY1, RUMY2, RUNDC1, RUNDC3A, RUNX1T1, RUNX2, RUNX3, RUSC1, RUSC1-AS1, RUSC2, RUSF1, RUSF1-DT, RUVBL1, RUVBL1-AS1, RUVBL2, RWDD1, RWDD2B, RWDD3, RWDD3-DT, RWDD4, RXFP4,
RXRA, RXRB, RXRG, RXYLT1, RYR1, RYR2, RYR3, S100A1, S100A10, S100A11, S100A13, S100A16, S100A2, S100A3, S100A4, S100A5, S100A6, S100A7P1, S100A9, S100PBP, S100Z, S1PR1, S1PR2, S1PR4, S1PR5,
SAA2, SAA2-SAA4, SAAL1, SAC3D1, SACK1A, SACK1D, SACK1E, SACK1F, SACK1G, SACM1L, SACS, SAE1, SAFB, SAFB2, SAG, SAGE1, SALL1, SALL2, SAMD10, SAMD11, SAMD12, SAMD13, SAMD14, SAMD3, SAMD4A,
SAMD4B, SAMD7, SAMD8, SAMD9, SAMD9L, SAMHD1, SAMM50, SAMMSON, SAMSN1-AS1, SAMTOR, SANBR, SAP130, SAP18, SAP30, SAP30-DT, SAP30BP, SAP30L, SAP30L-AS1, SAPCD2, SAR1A, SAR1B, SARAF, SARDH, SARS1, SARS2,
SART1, SART3, SASH3, SASS6, SAT1, SAT1-DT, SAT2, SATB1, SATB2, SATB2-AS1, SAV1, SAXO1, SAXO2, SAXO3, SAXO4, SAXO5, SAXO6, SAYSD1, SBDS, SBDSP1, SBF1, SBF2, SBF2-AS1, SBK1, SBK2,
SBNO1, SBNO1-AS1, SBNO2, SBSPON, SC5D, SCAANT1, SCAF1, SCAF11, SCAF4, SCAF8, SCAI, SCAMP1, SCAMP1-AS1, SCAMP2, SCAMP3, SCAMP4, SCAMP5, SCAND1, SCAP, SCAPER, SCARB1, SCARB2, SCARF1, SCARNA13, SCARNA16,
SCARNA17, SCARNA18B, SCARNA2, SCARNA9, SCAT1, SCAT2, SCD, SCD5, SCFD1, SCFD2, SCFD2-AS1, SCG3, SCG5, SCGB1A1, SCGB1C1, SCGB1C2, SCGN, SCHIP1, SCIMP, SCIN, SCIRT, SCLT1, SCLY, SCMH1, SCMH1-DT,
SCML1, SCML2, SCML4, SCN10A, SCN1B, SCN3A, SCN3B, SCN4B, SCN5A, SCN7A, SCN8A, SCN9A, SCNN1A, SCNN1B, SCNN1D, SCO1, SCO2, SCOC, SCP2, SCPEP1, SCRIB, SCRN2, SCRN3, SCRT2, SCT,
SCUBE1-AS1, SCYL1, SCYL2, SCYL2P1, SCYL3, SDAD1, SDAD1P1, SDC1, SDC2, SDC3, SDC4, SDCBP, SDCBP2, SDCBP2-AS1, SDCCAG8, SDE2, SDF2, SDF2L1, SDF4, SDHA, SDHAF1, SDHAF2, SDHAF3, SDHAP1, SDHAP2,
SDHAP3, SDHAP4, SDHB, SDHC, SDHD, SDK1, SDK1-AS1, SDK2, SDR39U1, SDR42E1, SDR42E2, SDS, SDSL, SEC11A, SEC13, SEC14L1, SEC14L2, SEC14L5, SEC16A, SEC1P, SEC22A, SEC22B, SEC22C, SEC23A, SEC23A-AS1,
SEC23B, SEC23IP, SEC24A, SEC24B, SEC24B-AS1, SEC24C, SEC24D, SEC31A, SEC31B, SEC61A1, SEC61B, SEC61G, SEC61G-DT, SEC62, SEC63, SECISBP2, SECISBP2L, SECTM1, SEH1L, SEL1L, SEL1L3, SELENBP1, SELENOH, SELENOI, SELENOK,
SELENOM, SELENON, SELENOOLP, SELENOP, SELENOS, SELENOT, SELENOV, SELENOW, SELL, SELPLG, SEM1, SEMA3A, SEMA3B, SEMA3C, SEMA3D, SEMA3E, SEMA3F, SEMA4A, SEMA4B, SEMA4C, SEMA4D, SEMA5B, SEMA6A, SEMA6B, SEMA6C,
SEMA6D, SEMA7A, SENCR, SENP1, SENP2, SENP3, SENP5, SENP6, SENP7, SENP8, SEPHS1, SEPHS2, SEPSECS, SEPTIN1, SEPTIN10, SEPTIN11, SEPTIN2, SEPTIN4, SEPTIN5, SEPTIN6, SEPTIN7, SEPTIN7-DT, SEPTIN7P1, SEPTIN7P13, SEPTIN7P2,
SEPTIN7P9, SEPTIN8, SEPTIN9, SERAC1, SERBP1, SERF2, SERGEF, SERHL, SERHL2, SERINC1, SERINC3, SERINC4, SERINC5, SERP1, SERPINB1, SERPINB6, SERPINB8, SERPINC1, SERPIND1, SERPINE1, SERPINE2, SERPINF1, SERPING1, SERPINH1, SERPINI1,
SERTAD1, SERTAD2, SERTAD3, SERTAD3-AS1, SESN1, SESN2, SESN3, SET, SETBP1, SETD1A, SETD1B, SETD3, SETD4, SETD5, SETD9, SETDB1, SETDB2, SETMAR, SEZ6, SEZ6L, SEZ6L2, SF1, SF3A1, SF3A2, SF3A3,
SF3A3P1, SF3B1, SF3B2, SF3B3, SF3B4, SF3B5, SF3B6, SFI1, SFMBT1, SFMBT2, SFN, SFPQ, SFR1, SFRP4, SFRP5, SFSWAP, SFT2D1, SFT2D2, SFT2D3, SFTA1P, SFTA2, SFTA3, SFTPA1, SFTPA2, SFTPB,
SFTPC, SFXN1, SFXN2, SFXN4, SFXN5, SGCE, SGCZ, SGF29, SGK1, SGK2, SGK3, SGMS1, SGO1, SGO2, SGPL1, SGPP1, SGPP2, SGSH, SGSM2, SGTA, SGTB, SH2B1, SH2B2, SH2B3, SH2D2A,
SH2D3A, SH2D3C, SH2D4A, SH2D4B, SH2D5, SH2D6, SH2D7, SH3BGR, SH3BGRL, SH3BGRL2, SH3BGRL3, SH3BP1, SH3BP2, SH3BP4, SH3BP5, SH3BP5-AS1, SH3BP5L, SH3GL1, SH3GL3, SH3GLB1, SH3GLB2, SH3KBP1, SH3PXD2A-AS1, SH3PXD2B, SH3RF1,
SH3RF2, SH3RF3, SH3TC1, SH3TC2-DT, SH3YL1, SHANK1, SHANK2, SHANK2-AS3, SHARPIN, SHB, SHBG, SHC1, SHC2, SHC4, SHCBP1, SHD, SHF, SHFL, SHISA5, SHISA8, SHISAL2A, SHKBP1, SHLD1, SHLD2, SHMT1,
SHMT2, SHOC2, SHOX2, SHPRH, SHQ1, SHROOM3, SI, SIAE, SIAH1, SIAH2, SIDT1, SIDT2, SIGIRR, SIGLEC14, SIGLEC15, SIGLEC17P, SIGLEC5, SIGLEC6, SIGLECL1, SIGMAR1, SIK3, SIKE1, SIL1, SIN3A, SIN3B,
SINHCAF, SIPA1, SIPA1L1, SIPA1L1-AS1, SIPA1L3, SIRAL1, SIRAL2, SIRLNT, SIRPA, SIRPB1, SIRPB2, SIRPG, SIRPG-AS1, SIRT1, SIRT2, SIRT3, SIRT4, SIRT5, SIRT6, SIRT7, SIT1, SIVA1, SIX4, SIX5, SKA1,
SKA2, SKA3, SKAP1, SKAP2, SKIC2, SKIC3, SKIC8, SKIDA1, SKIL, SKOR1-AS1, SKP1, SKP2, SLA, SLA2, SLAIN1, SLAIN2, SLAMF1, SLAMF7, SLAMF8, SLAMF9, SLBP, SLC10A1, SLC10A3, SLC10A7, SLC11A1,
SLC11A2, SLC12A1, SLC12A2, SLC12A2-DT, SLC12A4, SLC12A5, SLC12A5-AS1, SLC12A6, SLC12A8, SLC12A9, SLC12A9-AS1, SLC13A3, SLC13A5, SLC14A2, SLC15A2, SLC15A3, SLC15A4, SLC16A1, SLC16A13, SLC16A14, SLC16A2, SLC16A3, SLC16A5, SLC16A6, SLC16A7,
SLC16A9, SLC17A2, SLC17A5, SLC17A7, SLC18A1, SLC18A2-AS1, SLC18B1, SLC19A1, SLC19A2, SLC1A1, SLC1A3, SLC1A3-AS1, SLC1A4, SLC1A5, SLC20A1, SLC20A2, SLC22A10, SLC22A11, SLC22A13, SLC22A15, SLC22A20P, SLC22A23, SLC22A31, SLC22A4, SLC22A5,
SLC23A1, SLC23A2, SLC24A1, SLC24A4, SLC25A1, SLC25A10, SLC25A11, SLC25A12, SLC25A14, SLC25A15, SLC25A16, SLC25A17, SLC25A18, SLC25A19, SLC25A20, SLC25A22, SLC25A23, SLC25A24, SLC25A25, SLC25A26, SLC25A27, SLC25A28, SLC25A29, SLC25A3, SLC25A30,
SLC25A32, SLC25A35, SLC25A36, SLC25A37, SLC25A38, SLC25A39, SLC25A4, SLC25A40, SLC25A42, SLC25A43, SLC25A44, SLC25A45, SLC25A46, SLC25A5, SLC25A5-AS1, SLC25A51, SLC25A6, SLC26A11, SLC26A2, SLC26A4, SLC26A6, SLC26A8, SLC27A1, SLC27A2, SLC27A3,
SLC27A5, SLC27A6, SLC28A1, SLC28A2-AS1, SLC29A1, SLC29A2, SLC29A3, SLC29A4, SLC2A1, SLC2A1-DT, SLC2A11, SLC2A13, SLC2A14, SLC2A3, SLC2A4, SLC2A5, SLC2A6, SLC2A8, SLC2A9, SLC2A9-AS1, SLC30A3, SLC30A4, SLC30A5, SLC30A6, SLC30A6-DT,
SLC30A6P1, SLC30A7, SLC30A9, SLC31A1, SLC31A2, SLC33A1, SLC33A2, SLC34A2, SLC35A1, SLC35A2, SLC35A3, SLC35A4, SLC35A5, SLC35B1, SLC35B2, SLC35B4, SLC35C1, SLC35D1, SLC35D4, SLC35E1, SLC35E4, SLC35F1, SLC35F2, SLC35F4, SLC35F5,
SLC35G1, SLC35G2, SLC35G6, SLC35H1, SLC36A1, SLC36A3, SLC36A4, SLC37A1, SLC37A2, SLC37A3, SLC37A4, SLC38A1, SLC38A10, SLC38A2, SLC38A2-AS1, SLC38A4-AS1, SLC38A5, SLC38A6, SLC38A7, SLC38A9, SLC39A1, SLC39A10, SLC39A11, SLC39A13, SLC39A13-AS1,
SLC39A14, SLC39A3, SLC39A4, SLC39A5, SLC39A7, SLC39A8, SLC39A9, SLC3A2, SLC40A1, SLC41A1, SLC41A2, SLC41A3, SLC41A3-AS1, SLC43A1, SLC43A2, SLC43A3, SLC44A1, SLC44A2, SLC44A3-AS1, SLC45A1, SLC45A2, SLC45A4, SLC46A1, SLC47A1, SLC47A2,
SLC48A1, SLC49A3, SLC49A4, SLC4A1, SLC4A11, SLC4A1AP, SLC4A2, SLC4A5, SLC4A7, SLC4A8, SLC4A9, SLC50A1, SLC51A, SLC51B, SLC52A2, SLC52A3, SLC5A3, SLC60A1, SLC60A2, SLC60A2-DT, SLC61A1, SLC66A2, SLC66A3, SLC67A1, SLC67A2,
SLC6A12, SLC6A20, SLC6A3, SLC6A4, SLC6A6, SLC6A8, SLC6A9, SLC71A1, SLC71A2, SLC71A3P, SLC75A1, SLC7A1, SLC7A11, SLC7A2-IT1, SLC7A5, SLC7A6, SLC7A6OS, SLC7A7, SLC7A8, SLC7A9, SLC8A2, SLC8B1, SLC9A1, SLC9A2, SLC9A3-OT1,
SLC9A5, SLC9A6, SLC9A7, SLC9A8, SLC9A9, SLC9B1, SLC9B2, SLC9C1, SLC9C2, SLC9D1, SLCO1A2, SLCO2B1, SLCO3A1, SLCO4A1, SLCO4C1, SLCO5A1, SLCO5A1-AS1, SLEAR, SLF1, SLF2, SLFN11, SLFN12, SLFN12L, SLFN13, SLFN5,
SLFNL1, SLFNL1-AS1, SLIRP, SLIRP-OT1, SLITRK5, SLK, SLMAP, SLPI, SLTM, SLU7, SLX4, SLX4IP, SLX9, SMAD1, SMAD1-AS2, SMAD2, SMAD3, SMAD3-AS1, SMAD4, SMAD5, SMAD6, SMAD7, SMAD9, SMAGP, SMAP2,
SMARCA2, SMARCA4, SMARCA5, SMARCAD1, SMARCAD1-DT, SMARCAL1, SMARCB1, SMARCC1, SMARCC2, SMARCD1, SMARCD2, SMARCD3, SMARCE1, SMC1A, SMC1B, SMC2, SMC3, SMC4, SMC5, SMC6, SMCHD1, SMCO1, SMCO2, SMCO4, SMCR8,
SMDT1, SMG1, SMG1P1, SMG1P3, SMG1P4, SMG1P5, SMG5, SMG6, SMG7, SMG7-AS1, SMG8, SMG9, SMIM10L2A, SMIM12, SMIM13, SMIM14, SMIM14-DT, SMIM15, SMIM19, SMIM2-AS1, SMIM20, SMIM22, SMIM24, SMIM26, SMIM29,
SMIM29-AS1, SMIM30, SMIM33, SMIM45, SMIM47, SMIM5, SMIM9, SMNDC1, SMO, SMOC2, SMOX, SMPD1, SMPD2, SMPD3, SMPD4, SMPD4BP, SMPDL3B, SMS, SMTN, SMU1, SMUG1, SMURF1, SMURF2, SMYD2, SMYD3,
SMYD4, SMYD5, SNAI1, SNAI2, SNAI3, SNAI3-AS1, SNAP23, SNAP29, SNAP47, SNAP91, SNAPC2, SNAPC3, SNAPC4, SNAPC5, SNAPIN, SNCA, SNCAIP-AS2, SNCG, SND1, SNED1, SNF8, SNHG1, SNHG10, SNHG11, SNHG12,
SNHG15, SNHG16, SNHG17, SNHG20, SNHG21, SNHG25, SNHG26, SNHG29, SNHG3, SNHG31, SNHG32, SNHG33, SNHG4, SNHG5, SNHG7, SNHG8, SNIP1, SNN, SNORA13, SNORA14B, SNORA16A, SNORA17A, SNORA18, SNORA21, SNORA24,
SNORA24B, SNORA26, SNORA37, SNORA3A, SNORA3B, SNORA4, SNORA44, SNORA50C, SNORA55, SNORA57, SNORA58B, SNORA61, SNORA63, SNORA70D, SNORA70G, SNORA73A, SNORA73B, SNORA77B, SNORA78, SNORA80B, SNORA84, SNORA9, SNORC, SNORD101, SNORD104,
SNORD118, SNORD125, SNORD12C, SNORD13, SNORD15A, SNORD1A, SNORD1B, SNORD1C, SNORD23, SNORD25, SNORD26, SNORD27, SNORD35A, SNORD3J, SNORD42B, SNORD43, SNORD46, SNORD48, SNORD49A, SNORD4A, SNORD5, SNORD52, SNORD54, SNORD55, SNORD58A,
SNORD58B, SNORD82, SNORD84, SNORD9, SNORD95, SNORD96A, SNORD96B, SNPH, SNRK, SNRNP200, SNRNP25, SNRNP27, SNRNP35, SNRNP40, SNRNP48, SNRNP70, SNRPA, SNRPA1, SNRPA1-DT, SNRPB, SNRPB2, SNRPC, SNRPD1, SNRPD2, SNRPD3,
SNRPE, SNRPF, SNRPF-DT, SNRPG, SNRPN, SNTA1, SNTB1, SNTB2, SNTG2, SNU13, SNUPN, SNURF, SNW1, SNX1, SNX10, SNX10-AS1, SNX11, SNX12, SNX14, SNX15, SNX16, SNX17, SNX18, SNX2, SNX20,
SNX21, SNX22, SNX24, SNX25, SNX25P1, SNX27, SNX29, SNX29P2, SNX3, SNX30, SNX30-DT, SNX33, SNX4, SNX5, SNX6, SNX7, SNX8, SNX9, SOAT1, SOAT2, SOBP, SOCS1, SOCS2, SOCS2-AS1, SOCS3,
SOCS3-DT, SOCS4, SOCS5, SOCS6, SOCS7, SOD1, SOD1P1, SOD2, SON, SORBS1, SORBS2, SORBS2-AS1, SORBS3, SORD, SORD2P, SORL1, SORL1-AS1, SORT1, SOS1, SOS2, SOST, SOSTDC1, SOWAHA, SOWAHC, SOWAHCP5,
SOWAHD, SOX10, SOX11, SOX12, SOX18, SOX2-OT, SOX5, SOX6, SOX7, SOX7-AS1, SOX9-AS1, SP1, SP100, SP110, SP140, SP140L, SP3, SP4, SP5, SP7, SP8, SPA17, SPAAR, SPACA3, SPACA5,
SPACA6, SPACA9, SPACDR, SPAG1, SPAG16, SPAG17, SPAG4, SPAG5, SPAG7, SPAG8, SPAG9, SPART, SPART-AS1, SPAST, SPATA1, SPATA12, SPATA13, SPATA2, SPATA20, SPATA24, SPATA2L, SPATA2P1, SPATA31E1, SPATA33, SPATA41,
SPATA6, SPATA6L, SPATA7, SPATC1, SPATC1L, SPATS1, SPATS2, SPATS2L, SPC25, SPCS1, SPCS2, SPCS3, SPDL1, SPECC1, SPECC1-DT, SPEF1, SPEF2, SPEG, SPEM3, SPEN, SPEN-AS1, SPESP1, SPG11, SPG21, SPHK1,
SPHK2, SPHKAP, SPI1, SPIB, SPICE1, SPIDR, SPIN1, SPIN2B, SPIN3, SPIN4, SPINDOC, SPINK4, SPINK5, SPINK8, SPINT2, SPIRE1, SPIRE2, SPMIP3, SPMIP4, SPMIP6, SPMIP8, SPN, SPNS1, SPNS3, SPO11,
SPOCD1, SPOCK2, SPON2, SPOP, SPOPL, SPOUT1, SPP1, SPPL2A, SPPL2B, SPPL3, SPR, SPRED1, SPRED2, SPRED3, SPRING1, SPRR2A, SPRR2D, SPRR4, SPRTN, SPRY1, SPRY2, SPRY3, SPRY4, SPRYD3, SPRYD4,
SPRYD7, SPSB1, SPSB3, SPTA1, SPTAN1, SPTB, SPTBN1, SPTBN2, SPTBN4, SPTBN5, SPTLC1, SPTLC2, SPTSSA, SPTSSB, SQLE, SQLE-DT, SQOR, SQSTM1, SRBD1, SRC, SRCAP, SRCAP-AS1, SRCIN1, SRD5A1, SRD5A3
